Disease: brain small vessel disease 3
Species: Homo sapiens
Database: GenCC gene-disease validity submissions
Identifier: MONDO:0100105

Genes (1):
- COLGALT1 (collagen beta(1-O)galactosyltransferase 1): limited (autosomal recessive, Ambry Genetics); moderate (autosomal recessive, Ambry Genetics); moderate (autosomal recessive, ClinGen) PMID:30412317 PMID:33709034; strong (autosomal recessive, Labcorp Genetics (formerly Invitae)) PMID:30412317 PMID:33709034
